Organism: Rattus norvegicus
Source: Gene Ontology annotations
Aspect: molecular function
Evidence codes: IBA biological aspect of ancestor; IEA electronic annotation; ISO sequence orthology; ISS sequence or structural similarity

Genes annotated directly (2):
- Sirt5 (sirtuin 5): enables, IEA; ISS; IBA; ISO
- Sirt7 (sirtuin 7): enables, ISS; IBA; IEA; ISO

GO term: protein-succinyllysine desuccinylase activity
Catalysis of the reaction: N(6)-succinyl-L-lysyl-[protein] + NAD+ + H2O = 2''-O-succinyl-ADP-D-ribose + nicotinamide + L-lysyl-[protein].
Identifier: GO:0036055
Synonyms: peptidyl-succinyllysine desuccinylase activity
Parent terms: is a NAD-dependent protein lysine deacylase activity
